Organism: Homo sapiens
Source: Enrichr library Rare Diseases AutoRIF ARCHS4 Predictions
Set type: genes associated with a disease
Resource: https://amp.pharm.mssm.edu/geneshot/

Genes (200):
POPDC3, ASB10, LDB3, TMEM38A, ANKRD23, GPD1L, COQ8A, AMPD1, HRC, PDLIM3, PGAM2, NRAP, ADPRHL1, SVIL, NEB, PPP1R12B, FHL3, ASB11, MYO18A, MYOM2, CAP2, ASB5, LRRC14B, KLHL31, NT5C1A,
CKMT2, TNNI2, RBM24, XIRP1, MYL1, SEMA6C, PLN, PPP1R3C, PDE4DIP, ACTN2, MYH2, TNNT3, MYOZ1, SNTA1, NFE2L1, ALPK3, HJV, PPP1R3A, CASQ2, TCEA3, KIF1C, ACO2, COX6A2, MFN2, SLC25A4,
TNNC2, UBR3, HSPB2-C11orf52, ASB2, HSPB7, SMPX, SMTNL2, FBP2, PEBP4, CACNG1, DES, SHISA4, MYL11, PRKAG3, SLC41A1, MYOM1, NNT, LRRC20, CAND2, KLHL41, ART1, DCAF6, PROB1, USP13, MYADML2,
XIRP2, UNC45B, PFKM, C10orf71, RTN2, MYOZ2, UCP3, ADSS1, MYLK2, SGCA, CFL2, CLCN1, KLHL38, MYOT, MAP4, DUSP29, LRRC2, CKM, SCN4A, STAC3, FBXO40, MYPN, KLHL40, SMCO1, SMYD1,
RP11-766F14.2, TRIM63, MYO18B, TXLNB, TRIM54, LMOD2, ABLIM2, SLN, ACTN3, GYS1, JPH2, CH17-472G23.4, S100A1, MYOZ3, PYGM, TACC2, MYBPC2, SMTNL1, PERM1, MLIP, CAVIN4, MSS51, PACSIN3, CALML6, GAMT,
MYF6, MYH1, JPH1, PPDPFL, APOBEC2, LRRC39, MYH7, TMEM52, AC013461.1, MYOM3, SYNPO, SYPL2, TNNI1, SYNPO2L, TTN, CORO6, FYCO1, KCNJ12, STYXL2, ANKRD2, ACTA1, CA3, OBSCN, FITM1, CSRP3,
TRDN, ZBTB47, CMYA5, PFKFB1, ATP2A1, FBXO32, CTNNA3, AGL, DUSP13B, SRPK3, BIN1, HSPB6, TNNC1, TNNT1, PLPP7, SGCG, MB, DHRS7C, OGDH, SYNM, MYBPC1, RPL7P3, MYL3, TCAP, PTP4A3,
VGLL2, YIPF7, CLIC5, TPM2, PGM1, CASQ1, TMOD4, ENO3, ABRA, KBTBD12, ATP2A2, FHL1, PHKA1, STBD1, HSPB8, FXYD1, HHATL, SPEG, MACROD1, ASB15, RPL3L, LDHD, ART3, SH3BGR, SRL

Gene list: Pseudocholinesterase deficiency
